Organism: Mus musculus (genes given as human orthologs)
Source: Harmonizome dataset MPO Gene-Phenotype Associations
Set type: phenotype
Association: gene-phenotype associations from phenotyping studies of knockout mice
Measurement: association by various assays depending on phenotype

Genes (7):
IHH, ZEB1, NPR2, NABP2, BPNT2, HAPLN1, PDS5B

Gene set: short scapula
reduced length of either or both of the large, flat bones of the back part of the shoulder (Mammalian Phenotype Ontology, MP_0004340)
Link: http://www.informatics.jax.org/searches/Phat.cgi?id=MP:0004340
